Set: spherocytosis
Species: Homo sapiens
Database: Harmonizome dataset GeneRIF Biological Term Annotations
Description: The presence of erythrocytes that are sphere-shaped. (Human Phenotype Ontology, HP_0004444)
Set type: biological term
Association: gene-biological term associations from literature-supported statements describing functions of genes
Measurement: association by literature curation

Genes (11):
ABCB11, ANK1, CD47, EPB42, HBB, HFE, NFE2, PRDX2, SLC4A1, SPTB, UGT1A1
